Disease: syndromic X-linked intellectual disability Cabezas type
Species: Saccharomyces cerevisiae S288C
Database: Alliance of Genome Resources disease annotations
Description: A syndromic X-linked intellectual disability characterized by intellectual deficit, muscle wasting, short stature, hypogonadism, and abnormal gait, with variable occurrence of prominent lower lip, kyphosis, joint hyperextensibility, tremor, decreased fine motor coordination and impaired speech that has material basis in mutation in the CUL4B gene on chromosome Xq24.
Identifier: DOID:0060822
Synonyms: Cabezas syndrome; Cabezas syndrome; syndromic X-linked mental retardation 15; Cabezas X-Linked Mental Retardation Syndrome; CUL4B-RELATED X-LINKED INTELLECTUAL DISABILITY; mental retardation, X-linked, syndromic 15 (Cabezas type); MRSS
Parent terms: is a syndromic X-linked intellectual disability; is a hypogonadism; is a Growth Disorders
Evidence codes: IEA electronic annotation

Associated genes (1):
- CUL3 (cullin CUL3): implicated via orthology, IEA based on CUL4B (Hsa)
